cellular response to high light intensity
Rattus norvegicus, Gene Ontology annotations

Any process that results in a change in state or activity of a cell (in terms of movement, secretion, enzyme production, gene expression, etc.) as a result of a high light intensity stimulus.

Identifier: GO:0071486
Parent terms: is a response to high light intensity; is a cellular response to light intensity
Aspect: biological process
Evidence codes: IEA electronic annotation; ISO sequence orthology

Genes annotated directly (3):
- Akt2 (AKT serine/threonine kinase 2): acts upstream of or within, ISO
- Slc24a2 (solute carrier family 24 member 2): involved in, ISO
- Slc24a4 (solute carrier family 24 member 4): involved in, IEA; ISO
